Organism: Homo sapiens
Source: Harmonizome dataset HMDB Metabolites of Enzymes
Set type: metabolite
Association: protein-metabolite associations by manual literature curation
Measurement: association by literature curation

Genes (34):
- APOA1 (apolipoprotein A1)
- APOA4 (apolipoprotein A4)
- APOA5 (apolipoprotein A5)
- APOB (apolipoprotein B)
- APOC3 (apolipoprotein C3)
- APOE (apolipoprotein E)
- CD36 (CD36 molecule (CD36 blood group))
- CEL (carboxyl ester lipase)
- CES1 (carboxylesterase 1)
- CETP (cholesteryl ester transfer protein)
- CPT1A (carnitine palmitoyltransferase 1A)
- CPT1B (carnitine palmitoyltransferase 1B)
- CPT2 (carnitine palmitoyltransferase 2)
- DGAT1 (diacylglycerol O-acyltransferase 1)
- DGAT2 (diacylglycerol O-acyltransferase 2)
- LIPA (lipase A, lysosomal acid type)
- LIPC (lipase C, hepatic type)
- LIPE (lipase E, hormone sensitive type)
- LIPF (lipase F, gastric type)
- LIPG (lipase G, endothelial type)
- LPL (lipoprotein lipase)
- MGLL (monoglyceride lipase)
- MOGAT1 (monoacylglycerol O-acyltransferase 1)
- MOGAT2 (monoacylglycerol O-acyltransferase 2)
- MOGAT3 (monoacylglycerol O-acyltransferase 3)
- MTTP (microsomal triglyceride transfer protein)
- P4HB (prolyl 4-hydroxylase subunit beta)
- PLB1 (phospholipase B1)
- PNLIP (pancreatic lipase)
- PNLIPRP1 (pancreatic lipase related protein 1)
- PNLIPRP2 (pancreatic lipase related protein 2 (gene/pseudogene))
- PNPLA3 (patatin like domain 3, 1-acylglycerol-3-phosphate O-acyltransferase)
- PNPLA4 (patatin like domain 4, phospholipase and triacylglycerol lipase)
- SLC27A1 (solute carrier family 27 member 1)

Set: TG(18:1(11Z)/20:2n6/20:3(5Z,8Z,11Z))
Link: http://www.hmdb.ca/metabolites/HMDB49432
